# ZNF277

Organism: Homo sapiens
Source: miEAA, miRTarBase mature

microRNAs (57):
- hsa-miR-1197
- hsa-miR-1224-5p
- hsa-miR-1271-3p
- hsa-miR-129-5p
- hsa-miR-1290
- hsa-miR-1294
- hsa-miR-143-3p
- hsa-miR-2355-3p
- hsa-miR-25-3p
- hsa-miR-3064-5p
- hsa-miR-30c-1-3p
- hsa-miR-30c-2-3p
- hsa-miR-3116
- hsa-miR-3167
- hsa-miR-3192-5p
- hsa-miR-32-5p
- hsa-miR-363-3p
- hsa-miR-367-3p
- hsa-miR-4316
- hsa-miR-4325
- hsa-miR-4438
- hsa-miR-4524a-3p
- hsa-miR-4646-3p
- hsa-miR-4677-3p
- hsa-miR-4708-5p
- hsa-miR-4751
- hsa-miR-4770
- hsa-miR-5004-3p
- hsa-miR-500a-3p
- hsa-miR-501-5p
- hsa-miR-508-5p
- hsa-miR-548u
- hsa-miR-550a-3-5p
- hsa-miR-550a-5p
- hsa-miR-6088
- hsa-miR-6504-5p
- hsa-miR-6512-3p
- hsa-miR-661
- hsa-miR-6720-5p
- hsa-miR-6731-5p
- hsa-miR-676-3p
- hsa-miR-6788-5p
- hsa-miR-6807-5p
- hsa-miR-6849-3p
- hsa-miR-6878-5p
- hsa-miR-7113-5p
- hsa-miR-7151-3p
- hsa-miR-7161-5p
- hsa-miR-766-3p
- hsa-miR-767-5p
- hsa-miR-7703
- hsa-miR-8055
- hsa-miR-8085
- hsa-miR-8087
- hsa-miR-876-5p
- hsa-miR-92a-3p
- hsa-miR-92b-3p
